# TAF15 HepG2

Organism: Homo sapiens
Source: ENCODE eCLIP, as collected in the RBP Gene Set Collection v1.0
Content: genes whose RNA carries reproducible eCLIP peaks of the protein in the named cell line

Bound RNAs (405):
A2M ABCC2 ABCC6 ACSF2 ACSL3 ACSL4 ACTN4 ADGRG6 AFDN AGAP1 AGFG2 AGT AK2 AK3 ALDH4A1 ALDH7A1 ALOX12P2 AMBP ANKRD11 ANKRD17 ANKZF1 ANXA4 AOPEP APPBP2 ARFGEF2
ARHGAP18 ARHGAP4 ARHGAP5 ARID1A ARID3A ARID4B ARL5A ASAP3 ASGR1 ASMER1 ASPH ATAD2 ATP11A ATP1B1 ATP7B ATXN1 B4GALNT4 BCL2L1 BIRC6 BNIP3 BOD1 C11orf58 C1RL C22orf39 C2orf72
C3 CABIN1 CALCRL-AS1 CALM2 CASC19 CCDC183 CCNL2 CCNY CCT5 CDHR3 CDS2 CDYL CENPM CERS4 CHKA CHN2 CLNS1A CLTC CMIP COMT COPB1 CP CPNE1 CREB3L2 CRIM1
CTBP1 CYP27A1 CYTH1 DAZAP1 DCUN1D2 DENR DHPS DHX8 DIDO1 DLC1 DLEU1 DLGAP4 DNAAF9 DNAJC5 DPH7 DSP DUSP16 ECHDC2 EDC3 EEF1D EFHC1 EFNA1 EHBP1 EIF2AK2 ELF1
ELL2 EML4 ENOSF1 EPB41L2 EVA1A FARP1 FBXO31 FDPS FEZ2 FKBP3 FMNL2 FMO5 FN1 FNDC3B FOXK2 FOXN3 FOXO3 FRAS1 FREM1 FTCD FTX FUS GAB1 GAS2 GATAD2A
GCLC GFPT1 GGA2 GK GMDS GMDS-DT GNB1 GOSR2 GPC3 GPI GPR35 GPT2 GRAMD1A GREB1 GTF3C2 GUSBP11 GUSBP18 HABP4 HAPSTR1 HDAC4 HEPACAM HIPK2 HIRA HLF HMGA2
HNF4A HNRNPA1 HNRNPC HNRNPD HNRNPH3 HNRNPR HNRNPU HNRNPUL1 HPN HSD17B12 IGF1R IGF2BP2 IGFBP1 IKBKG INSIG2 IQSEC1 ITFG2 ITPR2 KANSL1 KCNQ1OT1 KIF1C KRCC1 L3MBTL4 LARP1 LGR5
LIMK2 LINC-PINT LINC00511 LINC03037 LLGL2 LPCAT1 LPP LRMDA LRP1 LRP5 LRPAP1 LRRC8D LY6G5B LYRM1 MAGI1 MAGI1-IT1 MAML2 MAN1A1 MAP3K4 MAP4K4 MBNL3 MCM3 MED16 MGAT5 MGST2
MIA2 MICA MLLT6 MMADHC-DT MOV10 MRPL14 MSI2 MTCL2 MTFR1L MTX2 MYO19 MZF1-AS1 MZT2A NAA10 NARF NBR1 NCAPD3 NCOA3 NDUFS1 NEAT1 NEDD4L NEU4 NFIA NKD1 NKTR
NOC2L NPAS2 NPM1 NPSR1-AS1 NRIP1 NSL1 NUMA1 NUP42 OGFOD2 OSER1 OSTC PABPC4 PACSIN2 PAQR8 PCM1 PDE4D PDK1 PDLIM5 PDXK PEG3 PGK1 PIKFYVE PILRB PIP5K1A PIPOX
PLCB1 PLD1 PLEKHA1 PLXNB1 PNN POLR2D PPIF PPP2R2D PPP6R2 PPP6R3 PRDX1 PRKCA PRKDC PRMT2 PRMT5 PRMT7 PROX1 PRPF40A PTAR1 PTCHD4 PTPRF PTPRK PTTG1IP PUM2 PURPL
PVT1 RAB10 RAB30-DT RAB4A RABGAP1 RABGGTB RALY RBM12 RBM25 RBM26 RBMS1 RER1 RERE RFX7 RNASET2 RNF31 RNF43 ROCK2 RPL27A RPS6KA3 RREB1 RRM2 RTKN SAMD4A SCARB1
SCFD1 SCML1 SDC2 SDCBP2-AS1 SEMA4G SENP6 SEPTIN2 SEPTIN7P13 SEPTIN9 SERGEF SFT2D1 SH3BP4 SH3D19 SH3PXD2A SHANK2 SHB SLC13A5 SLC16A3 SLC22A23 SLC22A3 SLC2A1 SLC2A14 SLC35E3 SLC35H1 SLC38A10
SLC39A14 SMAD3 SMAD3-DT SMC6 SMYD3 SNHG14 SNTB1 SOS1 SPATS2L SPPL3 SPRED2 SPTBN1 SREBF2 SRPK2 SRRM2 SS18L1 ST3GAL6 STAG3L5P-PVRIG2P-PILRB STK24 STK39 SUN1 SYNCRIP TBC1D16 TBC1D4 TBC1D8
TBCD TBCK TBL1XR1 TCF12 TCF20 TCF7L2 TENT2 TF TFB1M TFPI TMEM181 TMEM37 TNFRSF10B TNRC6A TNS3 TOX3 TPD52L2 TPM3P9 TRIM24 TRIM66 TTC21B TTC3 TULP4 TVP23C-CDRT4 UBE3C
UBR5 UNK UTRN WDR33 WDR43 WDR45B WDR6 WNK1 WWC2 WWOX WWTR1 XRCC5 YAP1 ZFAND3 ZFAS1 ZHX2 ZIM2 ZKSCAN1 ZMYND8 ZNF133 ZNF189 ZNF248 ZNF512 ZNF580 ZNF581
ZNF638 ZNF644 ZNF761 ZNRF3 ZNRF3-IT1
